# negative regulation of progesterone secretion (GO:2000871)

Organism: Rattus norvegicus
Source: miEAA, GO Annotations indirect mature

microRNAs (5):
rno-miR-181a-5p, rno-miR-30a-5p, rno-miR-30b-5p, rno-miR-30c-5p, rno-miR-34a-5p
